Organism: Homo sapiens
Source: Probes & Drugs

Targets (13):
- LEF: biochemical pActivity 4.9
- GRIN3A (glutamate ionotropic receptor NMDA type subunit 3A): biochemical pActivity 4.76
- GRIN2A (glutamate ionotropic receptor NMDA type subunit 2A): biochemical pActivity 4.76
- MEN1 (menin 1): biochemical pActivity 4.4
- MAPT (microtubule associated protein tau): biochemical pActivity 4.9
- GRIN2D (glutamate ionotropic receptor NMDA type subunit 2D): biochemical pActivity 4.76
- GRIN1 (glutamate ionotropic receptor NMDA type subunit 1): biochemical pActivity 4.76
- GRIN3B (glutamate ionotropic receptor NMDA type subunit 3B): biochemical pActivity 4.76
- GRIN2C (glutamate ionotropic receptor NMDA type subunit 2C): biochemical pActivity 4.76
- KMT2A (lysine methyltransferase 2A): biochemical pActivity 4.4
- FFP: biochemical pActivity 4.1
- GRIN2B (glutamate ionotropic receptor NMDA type subunit 2B): biochemical pActivity 4.76
- CYP1A2 (cytochrome P450 family 1 subfamily A member 2): biochemical pActivity 4.4

Compound: ACBC
